opioid growth factor receptor activity
Xenopus laevis, Gene Ontology annotations

Combining with the opioid growth factor (OGF, met-enkephalin) and transmitting the signal across the nuclear membrane. Met-enkephalin is an endogenous opioid peptide that binds to opioid and opioid growth factor receptors, regulating tissue growth in a variety of cellular processes.

Identifier: GO:0140625
Synonyms: methionine enkephalin receptor activity
Parent terms: is a peptide receptor activity
Aspect: molecular function
Evidence codes: IEA electronic annotation

Genes annotated directly (2):
- ogfrl1.L (opioid growth factor receptor-like 1 L homeolog): enables, IEA
- ogfrl1.S (opioid growth factor receptor-like 1 S homeolog): enables, IEA
